# PMC2889938__F2

Organism: Homo sapiens
Source: Harmonizome dataset PFOCR Pathway Figure Associations 2023
Set type: pathway

Target gene regulatory network, NFKB/RelA:P50 (Pathway Figure Optical Character Recognition, )

Genes (48):
- SLC11A2 (solute carrier family 11 member 2)
- SELP (selectin P)
- VCAM1 (vascular cell adhesion molecule 1)
- CXCL2 (C-X-C motif chemokine ligand 2)
- PTPN13 (protein tyrosine phosphatase non-receptor type 13)
- CCL19 (C-C motif chemokine ligand 19)
- NFKB1 (nuclear factor kappa B subunit 1)
- SMAD7 (SMAD family member 7)
- TNF (tumor necrosis factor)
- BIRC3 (baculoviral IAP repeat containing 3)
- TGFB1 (transforming growth factor beta 1)
- CCL3 (C-C motif chemokine ligand 3)
- STAT4 (signal transducer and activator of transcription 4)
- IL2RA (interleukin 2 receptor subunit alpha)
- BCL2 (BCL2 apoptosis regulator)
- LTB (lymphotoxin beta)
- IL15RA (interleukin 15 receptor subunit alpha)
- MMP9 (matrix metallopeptidase 9)
- RELA (RELA proto-oncogene, NF-kB subunit)
- BCL2L1 (BCL2 like 1)
- IRF7 (interferon regulatory factor 7)
- FAS (Fas cell surface death receptor)
- ICAM1 (intercellular adhesion molecule 1)
- SOCS3 (suppressor of cytokine signaling 3)
- MYC (MYC proto-oncogene, bHLH transcription factor)
- IL6 (interleukin 6)
- IL1B (interleukin 1 beta)
- CXCL1 (C-X-C motif chemokine ligand 1)
- PTK2 (protein tyrosine kinase 2)
- F3 (coagulation factor III, tissue factor)
- YY1 (YY1 transcription factor)
- HLA-DMB (major histocompatibility complex, class II, DM beta)
- CCL11 (C-C motif chemokine ligand 11)
- IL10 (interleukin 10)
- GBP1 (guanylate binding protein 1)
- JUNB (JunB proto-oncogene, AP-1 transcription factor subunit)
- NFKBIA (NFKB inhibitor alpha)
- RELB (RELB proto-oncogene, NF-kB subunit)
- TIMP1 (TIMP metallopeptidase inhibitor 1)
- TAP1 (transporter 1, ATP binding cassette subfamily B member)
- CSF2 (colony stimulating factor 2)
- IRF1 (interferon regulatory factor 1)
- FN1 (fibronectin 1)
- CXCL9 (C-X-C motif chemokine ligand 9)
- CD69 (CD69 molecule)
- CXCL5 (C-X-C motif chemokine ligand 5)
- IL15 (interleukin 15)
- IL23A (interleukin 23 subunit alpha)

Study: PMC2889938
Link: https://pfocr.wikipathways.org/figures/PMC2889938__F2.html
